# tRNA (guanosine(9)-N1)-methyltransferase activity

Organism: Bos taurus
Source: Gene Ontology annotations
Aspect: molecular function
Evidence codes: IEA electronic annotation; ISS sequence or structural similarity

Catalysis of the reaction: guanosine9 in tRNA + S-adenosyl-L-methionine = H+ + N1-methylguanosine9 in tRNA + S-adenosyl-L-homocysteine.

Genes annotated directly (3):
- TRMT10A (tRNA methyltransferase 10A): enables, IEA
- TRMT10B (tRNA methyltransferase 10B): enables, IEA; ISS
- TRMT10C (tRNA methyltransferase 10C, mitochondrial RNase P subunit): enables, IEA; ISS

Identifier: GO:0052905
Synonyms: tRNA (guanine(9)-N(1))-methyltransferase activity; tRNA (guanosine(9)-N(1))-methyltransferase activity; tRNA (guanosine(9)-N1-)-methyltransferase activity
Parent terms: is a tRNA (guanine) methyltransferase activity
